# endocrine pancreas development

Organism: Canis lupus familiaris
Source: Gene Ontology annotations
Aspect: biological process
Evidence codes: IBA biological aspect of ancestor; IEA electronic annotation

The process whose specific outcome is the progression of the endocrine pancreas over time, from its formation to the mature structure. The endocrine pancreas is made up of islet cells that produce insulin, glucagon and somatostatin.

Genes annotated directly (1):
- RFX6 (regulatory factor X6): involved in, IBA; IEA

Genes annotated directly: involved in, IEA (6):
- DSG2 (desmoglein 2)
- EIF2AK3 (eukaryotic translation initiation factor 2 alpha kinase 3)
- FOXA2 (forkhead box A2)
- IL6R (interleukin 6 receptor)
- MNX1 (motor neuron and pancreas homeobox 1)
- PDX1 (pancreatic and duodenal homeobox 1)

Further genes annotated to more specific terms (5):
- BMP4 (bone morphogenetic protein 4)
- CDK6 (cyclin dependent kinase 6)
- PAX4 (paired box 4)
- PAX6 (paired box 6)
- PDPK1 (3-phosphoinositide dependent protein kinase 1)

Identifier: GO:0031018
Parent terms: is a animal gross anatomical part developmental process; part of pancreas development; part of endocrine system development
Child terms with annotated genes: type B pancreatic cell differentiation (7); pancreatic A cell differentiation (2); pancreatic D cell differentiation (1); pancreatic epsilon cell differentiation (1)
